Structure: R4stL
Species: Caenorhabditis elegans
Database: WormBase anatomy annotations
Description: Post-embryonic cell of pedigree V6L.pppapapp, male sensory rays, structural cell.
Identifier: WBbt:0004026
Synonyms: V6L.pppapapp
Parent terms: is a post-embryonic cell; is a ray structural cell; part of ray 4 left

Genes expressed here (8):
- unc-130 (Forkhead box protein unc-130): WBPaper00004380
- mab-7 (Protein male abnormal 7): WBPaper00031131
- rcan-1 (Calcipressin-like protein): uncertain, WBPaper00005829
- ram-5 (ZP domain-containing protein): WBPaper00004197
- sin-3 (Paired amphipathic helix protein sin-3): WBPaper00029394
- eff-1 (Protein kinase domain-containing protein): uncertain, WBPaper00005122
- hsp-43 (SHSP domain-containing protein): uncertain, WBPaper00004387
- chn-1 (E3 ubiquitin-protein ligase CHIP): uncertain, WBPaper00006537

Genes expressed here: uncertain, WBPaper00013489 (13):
- hlh-10 (Helix-loop-helix protein 10)
- srw-140 (G-protein coupled receptors family 1 profile domain-containing protein)
- cwp-2 (uncharacterized protein)
- aptf-4 (Transcription factor aptf-4)
- cwp-1 (uncharacterized protein)
- tbb-4 (Tubulin beta-4 chain)
- egl-46 (Transcription factor egl-46)
- AH6.3 (uncharacterized protein)
- twk-9 (Potassium channel domain-containing protein;TWiK family of potassium channels protein 9)
- cwp-3 (Coexpressed With Polycystins)
- ceh-48 (One cut domain family member)
- ces-2 (Transcription factor ces-2)
- cwp-4 (Coexpressed With Polycystins)
